GO term: proximal dendrite
Species: Homo sapiens
Database: Gene Ontology annotations
Description: The dendrite of the dendritic tree that is closest to the neuronal cell body (the soma).
Identifier: GO:1990635
Parent terms: is a dendrite
Aspect: cellular component
Evidence codes: IBA biological aspect of ancestor; IDA direct assay; IEA electronic annotation; ISS sequence or structural similarity; NAS non-traceable author statement

Genes annotated directly (4):
- GIGYF2 (GRB10 interacting GYF protein 2): is active in, IBA | located in, IDA (part of hippocampus pyramidal layer; part of neuron) PMID:20670374; IEA
- GSK3A (glycogen synthase kinase 3 alpha): located in, NAS (part of presubiculum; part of apical dendrite) PMID:8725894
- MAP2 (microtubule associated protein 2): located in, ISS (part of Purkinje cell; part of cerebellum)
- SLC1A1 (solute carrier family 1 member 1): located in, ISS (part of pyramidal neuron)

Genes annotated directly: located in, IEA (4):
GRIA1, RAB3IP, KCNB1, PPP5C
